junctional membrane complex (GO:0030314)
Rattus norvegicus, miEAA, GO Annotations indirect mature

microRNAs (1):
- rno-miR-24-3p
